Organism: Homo sapiens
Source: Harmonizome dataset HPO Gene-Disease Associations
Set type: phenotype
Association: gene-phenotype associations by mapping disease genes to disease phenotypes
Measurement: association by data aggregation

Genes (7):
- KLF6 (KLF transcription factor 6)
- RNASEL (ribonuclease L)
- BRCA2 (BRCA2 DNA repair associated)
- MSR1 (macrophage scavenger receptor 1)
- MAD1L1 (mitotic arrest deficient 1 like 1)
- AR (androgen receptor)
- TP53 (tumor protein p53)

Gene set: prostate cancer
A male reproductive organ cancer that is located_in the prostate. (Human Disease Ontology, DOID_10283)
Link: http://compbio.charite.de/hpoweb/showterm?id=HP:0012125
